Transcription factor: DMRTC2 (DMRT like family C2)
Species: Homo sapiens
Database: ChEA3 tissue library, prostate
Content: genes co-expressed with the factor in samples of this tissue

Co-expressed genes (300):
RP11-29H23.6, RP11-195C7.3, HSD17B7P1, NRADDP, CD207, AC013267.1, RP11-290P14.2, AC009948.7, GPR45, RPSAP16, MTND5P27, TNN, RP4-612B18.3, ECEL1, OR2L13, MRPS18AP1, MTND5P25, RPL23AP24, NDUFAF4P3, CATSPERE, MTND5P8, VSTM1, OR2M1P, CIB4, ANKRD53,
AC097359.2, MED28P3, AL450992.6, OR7E91P, TRIM67, CLEC4F, RP11-111H13.1, ABCG5, XXCOS-LUCA11.5, DNAJC19P5, RPSAP18, RP11-488L18.3, CDH9, FAM177B, RP11-724O16.1, KRT8P15, ADGRF3, ZPBP2, ESPNL, HNRNPA1P59, FAHD2CP, RP11-382D8.3, RFX8, CIMIP2C, OXER1,
GCKR, ASPRV1, FTOP1, CCR3, HMGB1P31, TUBA4B, ERICH2, RBM44, ACVR1C, FAM78B, AP000705.8, EFHB, HOXD1, FMO3, UCN, AC125238.3, VPS26BP1, ICOS, MAP3K19, AC090958.1, RP11-401N16.2, TAF7L, KCNK2, LYG1, CYS1,
RP11-348H3.2, SLC9C2, C1orf105, SLC23A3, PJVK, CXCR2P1, HOXD4, RP11-694I15.7, HMGB1P3, GPR55, PTH1R, SNX25P1, SLC6A1, AXDND1, CRYBA2, NONOP2, FCRLA, RP11-95I19.1, AC004453.8, CACNA1E, MATN3, RP11-379B18.1, CTD-2012J19.2, VAX2, GJC2,
BGLAP, CPNE9, TNFAIP6, RPS7P10, HYAL1, RPS7P1, MPZ, AL513523.1, AL513523.2, TACR1, POMC, RP11-456P18.2, SLAMF1, TSNAX-DISC1, POU5F1P6, RUFY4, FASLG, HOXD3, IL36R, MAP10, ERMN, ITGA10, CTSK, RP11-333E13.4, IHH,
RP11-562I5.1, FCF1P7, UBE2FP1, SH2D1B, DAP3P1, PFN4, PIN1P1, CDK15, DRC1, TMEM169, MARCHF11, COL6A6, TMEM198, SPATA31H1, WFDC8, RMDN2, AC093162.5, RP11-29O13.1, C2orf15, ZMYND10, ZCWPW2, CFAP65, VIT, RP4-725K1.1, NXNL1,
CHRNB3, HAPLN2, NECAP1P2, SNORC, CFAP210, RRM2P2, TMEM81, ZNF847P, KLHDC8A, DNASE1L3, CTLA4, EIF3EP2, RPL39P18, TPMTP2, MYL6BP1, SAP18P3, AC016753.1, COL5A2, MTND3P17, RIMKLBP2, CDKL4, AC007283.4, CSN1S1, ZSWIM5P3, RP11-149P14.1,
RP11-442P12.2, SALL4P1, RP11-588F10.1, CRYGD, RP11-12L8.2, RCC2P8, RP11-85D18.1, RP11-466F5.3, OR2T8, RPL31P15, C4orf51, RP11-641C17.4, WDR64, AC098831.4, RETNLB, RP4-798A17.5, SNRPGP9, RTP1, DOK1, PABPC1P8, GGT8P, RP11-101B14.1, TAS2R1, HMGB1P30, AC073069.2,
RP11-84O12.2, CCRL2, ATP5MC1P3, IL18RAP, RP11-115L11.1, RP11-27M5.1, RP11-439E19.6, RPS12P5, AC092664.1, ZAP70, RP11-811I15.1, LYG2, RP11-820K3.3, IL18R1, CHRNA9, MTND4LP9, AC017028.1, PRAMEF7, CDK4P1, AC005517.3, LCE5A, CCR5, DUTP6, GPR62, VDAC1P4,
AC108925.1, GAPDHP25, HSD3BP2, OR2W3, RP4-800M22.2, USP29, RP11-731D1.3, UCN2, RP11-231E6.3, NLRC4, AC006011.4, RP11-608O8.2, ZNF501, COLQ, AC018892.9, SGO1P1, UBE2CP3, RP11-1134I14.2, RPL12P44, RP11-479F13.1, RP11-478C1.8, RP1-223H12.5, M1AP, SLC22A14, MPRIPP1,
GABRR1, RP11-40B20.1, RP11-365O16.5, RP11-585F1.6, RP11-673E1.3, RP11-466F5.4, RP11-168A11.4, UROC1, GSTM3P2, ARHGEF33, EEF1B2P7, EEF1A1P32, ZNF90P1, FAM197Y7, UQCRBP3, MTCO3P43, KRT8P44, RP5-935K16.2, SNTG2, PRAMEF34P, CFH, NDUFB4P6, RP11-68I18.2, OR2T32P, RP11-434H6.2,
COL6A4P2, AC067940.1, FCF1P2, SIX2, OR2L8, HOXD8, SLC22A13, BNIP3P41, RP11-379F4.1, ASS1P2, NOL8P1, OR2AK2, MTND5P21, ERFE, RP4-800M22.4, RP11-341N2.5, RP11-432M8.18, OR2L9P, AC093162.3, AC006461.2, SYN2, RP5-926E3.1, RP11-363I22.3, ORMDL1, CPO
